regulation of JNK cascade (GO:0046328)
Homo sapiens, miEAA, GO Annotations indirect mature

microRNAs (519):
hsa-miR-8085, hsa-miR-6875-3p, hsa-miR-4723-5p, hsa-miR-17-5p, hsa-miR-3681-3p, hsa-miR-9-5p, hsa-miR-4768-5p, hsa-miR-3622b-5p, hsa-miR-6808-5p, hsa-miR-548bb-5p, hsa-miR-3666, hsa-miR-522-3p, hsa-miR-4467, hsa-miR-542-5p, hsa-miR-376c-3p, hsa-miR-4447, hsa-miR-4731-5p, hsa-miR-186-3p, hsa-miR-885-3p, hsa-miR-7161-5p, hsa-miR-5002-5p, hsa-miR-155-5p, hsa-miR-10b-3p, hsa-miR-449c-5p, hsa-miR-548d-5p,
hsa-miR-4297, hsa-miR-3916, hsa-miR-6846-5p, hsa-miR-495-3p, hsa-miR-5572, hsa-miR-6865-3p, hsa-miR-1226-3p, hsa-miR-548q, hsa-miR-378a-5p, hsa-miR-27a-3p, hsa-miR-4728-3p, hsa-miR-320a-3p, hsa-miR-133b, hsa-miR-181b-5p, hsa-miR-3175, hsa-miR-1910-3p, hsa-miR-192-5p, hsa-miR-6831-5p, hsa-miR-635, hsa-miR-675-3p, hsa-miR-6893-5p, hsa-miR-412-3p, hsa-miR-4505, hsa-miR-206, hsa-miR-362-3p,
hsa-miR-548ae-5p, hsa-miR-6762-3p, hsa-miR-302c-3p, hsa-miR-6894-3p, hsa-miR-539-5p, hsa-miR-136-3p, hsa-miR-548w, hsa-miR-627-3p, hsa-miR-215-5p, hsa-miR-4755-3p, hsa-miR-548ak, hsa-miR-130a-3p, hsa-miR-659-5p, hsa-miR-597-5p, hsa-miR-7855-5p, hsa-miR-3124-3p, hsa-miR-6802-3p, hsa-miR-518c-5p, hsa-miR-372-3p, hsa-miR-15a-3p, hsa-miR-3064-5p, hsa-miR-96-5p, hsa-miR-4535, hsa-miR-1275, hsa-miR-577,
hsa-miR-205-3p, hsa-miR-4511, hsa-miR-223-3p, hsa-miR-520a-5p, hsa-miR-24-3p, hsa-miR-548aj-3p, hsa-miR-302b-3p, hsa-miR-494-3p, hsa-miR-504-3p, hsa-miR-4668-5p, hsa-miR-6803-5p, hsa-miR-133a-5p, hsa-miR-6775-5p, hsa-miR-124-3p, hsa-miR-6499-3p, hsa-miR-4472, hsa-miR-4525, hsa-miR-548aw, hsa-miR-4493, hsa-let-7b-5p, hsa-miR-548i, hsa-miR-6770-5p, hsa-miR-4422, hsa-miR-6727-5p, hsa-miR-5698,
hsa-miR-744-3p, hsa-miR-4789-3p, hsa-miR-548av-5p, hsa-miR-342-3p, hsa-miR-7111-3p, hsa-miR-548bb-3p, hsa-miR-6504-5p, hsa-miR-8054, hsa-miR-4727-5p, hsa-miR-423-5p, hsa-miR-6873-3p, hsa-miR-7109-5p, hsa-miR-7162-3p, hsa-miR-3180, hsa-miR-510-3p, hsa-miR-10a-5p, hsa-miR-218-5p, hsa-miR-7110-3p, hsa-miR-548at-5p, hsa-miR-6884-3p, hsa-miR-212-5p, hsa-miR-4423-5p, hsa-miR-4295, hsa-miR-3127-3p, hsa-miR-224-5p,
hsa-miR-5681a, hsa-miR-548j-3p, hsa-miR-3191-5p, hsa-miR-302d-3p, hsa-miR-6086, hsa-miR-487b-5p, hsa-miR-3200-5p, hsa-miR-520c-3p, hsa-miR-548aq-3p, hsa-miR-520e-3p, hsa-let-7f-5p, hsa-miR-7-5p, hsa-miR-1277-5p, hsa-miR-548ae-3p, hsa-miR-3960, hsa-miR-125b-2-3p, hsa-miR-4533, hsa-miR-8084, hsa-miR-630, hsa-miR-143-5p, hsa-miR-100-5p, hsa-miR-655-5p, hsa-miR-6835-3p, hsa-miR-1238-3p, hsa-miR-548ah-5p,
hsa-miR-548am-5p, hsa-let-7e-5p, hsa-miR-190a-5p, hsa-miR-8072, hsa-miR-196b-5p, hsa-miR-107, hsa-miR-21-5p, hsa-miR-579-3p, hsa-miR-8077, hsa-miR-4495, hsa-miR-378a-3p, hsa-miR-4433a-5p, hsa-miR-548y, hsa-miR-629-3p, hsa-miR-296-3p, hsa-miR-3617-3p, hsa-miR-6861-3p, hsa-miR-1248, hsa-miR-34a-5p, hsa-miR-2682-5p, hsa-miR-3184-5p, hsa-miR-548ah-3p, hsa-miR-200a-3p, hsa-miR-6878-3p, hsa-miR-4763-5p,
hsa-miR-5008-5p, hsa-miR-3163, hsa-miR-6731-5p, hsa-miR-548as-3p, hsa-miR-3646, hsa-miR-6867-5p, hsa-miR-214-5p, hsa-miR-559, hsa-miR-5580-5p, hsa-miR-670-3p, hsa-miR-4279, hsa-miR-6848-5p, hsa-miR-302c-5p, hsa-miR-377-5p, hsa-miR-4757-5p, hsa-miR-512-3p, hsa-miR-548l, hsa-miR-4310, hsa-miR-548c-3p, hsa-miR-33a-3p, hsa-miR-125a-5p, hsa-miR-548d-3p, hsa-miR-183-5p, hsa-miR-1253, hsa-miR-6777-5p,
hsa-miR-6084, hsa-miR-34b-5p, hsa-miR-520d-3p, hsa-miR-582-5p, hsa-miR-526b-3p, hsa-miR-6740-5p, hsa-miR-5010-5p, hsa-miR-216a-3p, hsa-miR-152-3p, hsa-miR-5688, hsa-miR-20b-5p, hsa-miR-144-3p, hsa-let-7i-5p, hsa-miR-4762-3p, hsa-miR-100-3p, hsa-miR-6511a-5p, hsa-miR-3196, hsa-miR-1237-3p, hsa-miR-20a-5p, hsa-miR-5586-3p, hsa-miR-26b-5p, hsa-miR-376a-3p, hsa-miR-224-3p, hsa-miR-1468-3p, hsa-miR-331-3p,
hsa-let-7a-2-3p, hsa-miR-5787, hsa-miR-548n, hsa-miR-6838-5p, hsa-miR-519d-3p, hsa-miR-4430, hsa-miR-942-5p, hsa-miR-137-3p, hsa-miR-4260, hsa-miR-7978, hsa-miR-640, hsa-miR-146a-5p, hsa-miR-106a-5p, hsa-miR-363-5p, hsa-miR-3679-3p, hsa-miR-27a-5p, hsa-miR-3927-3p, hsa-miR-548ab, hsa-miR-101-3p, hsa-miR-3116, hsa-miR-466, hsa-miR-3202, hsa-miR-145-5p, hsa-miR-130b-3p, hsa-miR-6790-3p,
hsa-miR-367-5p, hsa-miR-132-3p, hsa-miR-376a-2-5p, hsa-miR-8485, hsa-miR-497-5p, hsa-miR-4639-3p, hsa-let-7g-3p, hsa-miR-548aq-5p, hsa-miR-7161-3p, hsa-miR-6817-3p, hsa-miR-548z, hsa-miR-190a-3p, hsa-miR-329-3p, hsa-miR-382-3p, hsa-miR-193b-3p, hsa-miR-15b-3p, hsa-miR-6715a-3p, hsa-miR-548t-5p, hsa-miR-548ap-5p, hsa-miR-548ac, hsa-miR-128-3p, hsa-miR-492, hsa-miR-219a-5p, hsa-miR-1225-3p, hsa-miR-513a-5p,
hsa-miR-3609, hsa-miR-6821-3p, hsa-miR-6756-3p, hsa-miR-3620-3p, hsa-miR-6881-3p, hsa-miR-223-5p, hsa-miR-520g-3p, hsa-miR-196a-5p, hsa-miR-3941, hsa-miR-1-5p, hsa-miR-6816-5p, hsa-miR-7-1-3p, hsa-miR-191-3p, hsa-miR-31-5p, hsa-miR-369-5p, hsa-miR-450a-2-3p, hsa-miR-130b-5p, hsa-miR-2467-3p, hsa-miR-410-3p, hsa-miR-6732-3p, hsa-miR-4643, hsa-miR-19a-3p, hsa-miR-4641, hsa-miR-491-5p, hsa-miR-6514-3p,
hsa-miR-6825-5p, hsa-miR-1827, hsa-miR-875-5p, hsa-miR-182-5p, hsa-miR-548x-3p, hsa-miR-4423-3p, hsa-miR-5089-5p, hsa-miR-5581-5p, hsa-miR-92a-3p, hsa-miR-15a-5p, hsa-miR-92a-2-5p, hsa-miR-5687, hsa-miR-7112-3p, hsa-miR-3662, hsa-miR-548h-5p, hsa-miR-548ad-5p, hsa-miR-8071, hsa-miR-603, hsa-miR-1294, hsa-miR-548k, hsa-miR-488-5p, hsa-miR-153-5p, hsa-miR-6794-3p, hsa-miR-4701-5p, hsa-miR-106b-5p,
hsa-miR-885-5p, hsa-miR-450b-5p, hsa-miR-3668, hsa-miR-7157-5p, hsa-miR-194-5p, hsa-miR-659-3p, hsa-miR-4635, hsa-miR-570-3p, hsa-miR-4789-5p, hsa-miR-135a-5p, hsa-miR-548h-3p, hsa-miR-4488, hsa-miR-548o-5p, hsa-miR-548j-5p, hsa-miR-619-5p, hsa-miR-548b-5p, hsa-miR-143-3p, hsa-miR-548as-5p, hsa-miR-1-3p, hsa-miR-4663, hsa-miR-203a-3p, hsa-miR-125b-1-3p, hsa-miR-1266-3p, hsa-miR-541-5p, hsa-miR-1304-3p,
hsa-miR-4446-5p, hsa-miR-6720-3p, hsa-miR-181a-5p, hsa-miR-6889-5p, hsa-miR-4672, hsa-miR-3935, hsa-miR-527, hsa-miR-6501-5p, hsa-miR-4665-5p, hsa-miR-200b-3p, hsa-miR-346, hsa-miR-377-3p, hsa-miR-588, hsa-miR-6780a-3p, hsa-miR-548ay-5p, hsa-miR-330-3p, hsa-miR-103a-3p, hsa-miR-6774-5p, hsa-miR-3180-3p, hsa-miR-483-3p, hsa-miR-502-5p, hsa-miR-302a-3p, hsa-miR-376a-5p, hsa-miR-486-5p, hsa-miR-551b-5p,
hsa-miR-150-5p, hsa-miR-583, hsa-miR-139-5p, hsa-miR-664b-3p, hsa-miR-5197-3p, hsa-miR-3125, hsa-miR-3127-5p, hsa-miR-6868-3p, hsa-miR-6751-5p, hsa-miR-6506-5p, hsa-miR-194-3p, hsa-miR-1307-3p, hsa-miR-497-3p, hsa-miR-4539, hsa-miR-448, hsa-miR-1237-5p, hsa-miR-93-5p, hsa-miR-6813-3p, hsa-miR-5088-3p, hsa-miR-3652, hsa-miR-1271-5p, hsa-let-7c-5p, hsa-miR-5001-3p, hsa-miR-6842-3p, hsa-miR-4753-3p,
hsa-miR-6833-3p, hsa-miR-1200, hsa-miR-4638-3p, hsa-miR-6859-5p, hsa-miR-548c-5p, hsa-miR-6124, hsa-miR-520h, hsa-miR-122-5p, hsa-miR-3919, hsa-miR-4458, hsa-miR-1250-3p, hsa-miR-7151-5p, hsa-miR-383-5p, hsa-miR-548a-5p, hsa-miR-4778-3p, hsa-miR-4710, hsa-miR-548u, hsa-miR-877-5p, hsa-miR-4670-3p, hsa-miR-4456, hsa-miR-1279, hsa-miR-375-3p, hsa-miR-5011-5p, hsa-miR-503-5p, hsa-miR-6745,
hsa-miR-125b-5p, hsa-miR-8065, hsa-miR-1295b-3p, hsa-miR-526b-5p, hsa-miR-7-2-3p, hsa-miR-4299, hsa-miR-16-5p, hsa-miR-5704, hsa-miR-30a-5p, hsa-miR-6824-3p, hsa-miR-3180-5p, hsa-miR-520a-3p, hsa-miR-5003-5p, hsa-miR-1224-3p, hsa-miR-5589-5p, hsa-let-7d-5p, hsa-miR-940, hsa-miR-301b-3p, hsa-miR-15b-5p, hsa-miR-4717-5p, hsa-miR-4508, hsa-miR-592, hsa-miR-335-5p, hsa-miR-6747-3p, hsa-miR-99b-5p,
hsa-miR-4655-5p, hsa-let-7g-5p, hsa-miR-7111-5p, hsa-miR-98-5p, hsa-miR-185-5p, hsa-miR-4723-3p, hsa-miR-4697-5p, hsa-miR-340-5p, hsa-miR-574-3p, hsa-let-7a-5p, hsa-miR-138-5p, hsa-miR-335-3p, hsa-miR-633, hsa-miR-3621, hsa-miR-221-3p, hsa-miR-6738-3p, hsa-miR-146b-5p, hsa-miR-548au-5p, hsa-miR-4800-5p, hsa-miR-4500, hsa-miR-186-5p, hsa-miR-3690, hsa-miR-301a-3p, hsa-miR-99a-5p, hsa-miR-6778-3p,
hsa-miR-6769b-3p, hsa-miR-6870-5p, hsa-miR-518a-5p, hsa-miR-2861, hsa-miR-140-5p, hsa-miR-202-3p, hsa-miR-10b-5p, hsa-miR-133a-3p, hsa-miR-544a, hsa-miR-424-5p, hsa-miR-874-5p, hsa-miR-3183, hsa-miR-4433b-5p, hsa-miR-34a-3p, hsa-miR-373-3p, hsa-miR-525-5p, hsa-miR-487a-5p, hsa-miR-625-5p, hsa-miR-6744-3p, hsa-miR-30d-5p, hsa-miR-217-5p, hsa-miR-141-3p, hsa-miR-7160-5p, hsa-miR-548am-3p, hsa-miR-5090,
hsa-miR-511-3p, hsa-miR-520b-3p, hsa-miR-3613-3p, hsa-miR-548ar-5p, hsa-miR-195-5p, hsa-miR-484, hsa-miR-18a-5p, hsa-miR-302e, hsa-miR-578, hsa-miR-6804-5p, hsa-miR-27b-3p, hsa-miR-5696, hsa-miR-3135b, hsa-miR-454-3p, hsa-miR-3148, hsa-miR-8060, hsa-miR-150-3p, hsa-miR-548az-5p, hsa-miR-6764-3p
